beta-catenin binding
Homo sapiens, Gene Ontology annotations

Binding to a catenin beta subunit.

Identifier: GO:0008013
Parent terms: is a protein binding
Aspect: molecular function
Evidence codes: EXP inferred from experiment; IBA biological aspect of ancestor; IDA direct assay; IEA electronic annotation; IMP mutant phenotype; IPI physical interaction; ISS sequence or structural similarity; NAS non-traceable author statement; TAS traceable author statement

Genes annotated directly (69):
- AJAP1 (adherens junctions associated protein 1): enables, IPI with CTNNB1 (occurs in epithelial cell; occurs in adherens junction) PMID:14595118; IBA
- AMER1 (APC membrane recruitment protein 1): enables, IPI with CTNNB1 PMID:17510365; IDA PMID:21498506
- APC (APC regulator of Wnt signaling pathway): enables, IPI with CTNNB1 PMID:10773885; IPI with CTNNB1 PMID:11533658; EXP (has input CTNNB1) PMID:15327768; EXP (has input UniProtKB:Q02248) PMID:15327768; 7 more
- APC2 (APC regulator of Wnt signaling pathway 2): enables, IDA PMID:9823329; IEA; IBA
- AR (androgen receptor): enables, IDA PMID:12799378; IPI with CTNNB1 PMID:12799378; TAS PMID:16344550
- ASH2L (ASH2 like, histone lysine methyltransferase complex subunit): enables, IPI with UniProtKB:Q02248 (occurs in nucleus) PMID:22723415
- AXIN1 (axin 1): enables, IDA PMID:10644691; IPI with CTNNB1 PMID:21087614; IBA; IEA
- AXIN2 (axin 2): enables, NAS PMID:11017067; IBA; IEA
- BCL9 (BCL9 transcription coactivator): enables, IEA; IBA
- BCL9L (BCL9 like): enables, IDA PMID:15574752; IEA; IBA
- BTRC (beta-transducin repeat containing E3 ubiquitin protein ligase): enables, IDA (has input CTNNB1) PMID:12820959; IEA
- CALCOCO1 (calcium binding and coiled-coil domain 1): enables, IPI with UniProtKB:O42486 PMID:16344550
- CARM1 (coactivator associated arginine methyltransferase 1): enables, TAS PMID:16344550
- CBY1 (chibby 1, beta catenin antagonist): enables, IDA PMID:12712206; IPI with CTNNB1 PMID:16424001
- CDH1 (cadherin 1): enables, IDA PMID:17620337; IPI with CTNNB1 PMID:18593713; IBA; IEA
- CDH2 (cadherin 2): enables, TAS PMID:16344550; IPI with CTNNB1 PMID:19830702; IBA
- CDH24 (cadherin 24): enables, IPI with CTNNB1 PMID:12734196; IBA
- CDH26 (cadherin 26): enables, IDA PMID:28051089; IBA
- CDH5 (cadherin 5): enables, IPI with CTNNB1 PMID:18287330; IBA
- CDHR5 (cadherin related family member 5): enables, IPI with CTNNB1 PMID:22202456
- CHD8 (chromodomain helicase DNA binding protein 8): enables, IDA PMID:18378692; IDA PMID:22083958; IEA
- CTNNA1 (catenin alpha 1): enables, IPI with CTNNB1 PMID:7650039; IPI with CTNNB1 PMID:7890674; IBA; IEA
- CTNNA3 (catenin alpha 3): enables, IPI with CTNNB1 PMID:23136403; IBA
- CTNNBIP1 (catenin beta interacting protein 1): enables, IPI with UniProtKB:Q02248 PMID:12408825; IPI with CTNNB1 PMID:18287330; IEA; IBA
- CTNND2 (catenin delta 2): enables, IPI with CTNNB1 PMID:25807484
- CXADR (CXADR cell adhesion molecule): enables, IPI with CTNNB1 PMID:12297051
- DACT1 (dishevelled binding antagonist of beta catenin 1): enables, IDA PMID:18936100; IPI with CTNNB1 (occurs in cytoplasm; occurs in nucleus) PMID:18936100; IDA PMID:22470507
- DACT2 (dishevelled binding antagonist of beta catenin 2): enables, ISS; IEA
- DLG5 (discs large MAGUK scaffold protein 5): enables, IDA PMID:12657639
- DVL3 (dishevelled segment polarity protein 3): enables, IDA PMID:10644691; IDA (occurs in nucleus) PMID:21880741
- EP300 (EP300 lysine acetyltransferase): enables, IPI with UniProtKB:Q02248 PMID:12408825
- ESR1 (estrogen receptor 1): enables, IPI with CTNNB1 PMID:15304487
- FOXO1 (forkhead box O1): enables, IDA PMID:15905404; IEA
- FOXO3 (forkhead box O3): enables, IPI with CTNNB1 (part of cellular response to oxidative stress) PMID:15905404; IEA
- FOXO4 (forkhead box O4): enables, IDA PMID:15905404; IEA
- GJA1 (gap junction protein alpha 1): enables, IPI with CTNNB1 (occurs in luminal layer of epithelium) PMID:30992345
- GLI3 (GLI family zinc finger 3): enables, IPI with UniProtKB:Q02248 PMID:17331723
- GRIP1 (glutamate receptor interacting protein 1): enables, TAS PMID:16344550
- GSK3B (glycogen synthase kinase 3 beta): enables, IPI with CTNNB1 PMID:8638126; IBA; IEA
- HDAC6 (histone deacetylase 6): enables, IPI with CTNNB1 PMID:18356165
- KANK1 (KN motif and ankyrin repeat domains 1): enables, IDA PMID:16968744
- LEF1 (lymphoid enhancer binding factor 1): enables, IPI with CTNNB1 PMID:10825188; IPI with UniProtKB:Q02248 PMID:12408825; TAS PMID:16344550; IPI with CTNNB1 PMID:18936100; 3 more
- NHERF1 (NHERF family PDZ scaffold protein 1): enables, IPI with CTNNB1 PMID:17242191; IEA
- NHERF2 (NHERF family PDZ scaffold protein 2): enables, IPI with CTNNB1 PMID:17242191; IEA
- NR4A2 (nuclear receptor subfamily 4 group A member 2): enables, TAS PMID:22988876; TAS (part of canonical Wnt signaling pathway; occurs in transcription regulator complex) PMID:24115276
- PIN1 (peptidylprolyl cis/trans isomerase, NIMA-interacting 1): enables, IPI with CTNNB1 PMID:11533658; ISS (part of neuron differentiation); IEA
- PRKN (parkin RBR E3 ubiquitin protein ligase): enables, IDA PMID:19591802
- PSEN1 (presenilin 1): enables, IPI with CTNNB1 PMID:9632714
- PTEN (phosphatase and tensin homolog): enables, IPI with CTNNB1 (part of endothelial cell) PMID:20123964
- PTPRJ (protein tyrosine phosphatase receptor type J): enables, IPI with CTNNB1 PMID:12370829
- PTPRK (protein tyrosine phosphatase receptor type K): enables, IPI with CTNNB1 PMID:8663237; IEA
- PTPRT (protein tyrosine phosphatase receptor type T): enables, IPI with UniProtKB:Q02248 PMID:16973135; IEA
- PTPRU (protein tyrosine phosphatase receptor type U): enables, IPI with CTNNB1 PMID:16574648; IEA
- PXN (paxillin): enables, IPI with CTNNB1 PMID:17513457
- RNF220 (ring finger protein 220): enables, IMP PMID:33964137
- RUVBL2 (RuvB like AAA ATPase 2): enables, IDA PMID:11080158
- SALL1 (spalt like transcription factor 1): enables, IDA PMID:15158448
- SETD1A (SET domain containing 1A, histone lysine methyltransferase): enables, IPI with UniProtKB:Q02248 (occurs in nucleus) PMID:22723415
- SHROOM2 (shroom family member 2): enables, ISS PMID:16684770
- SKP1 (S-phase kinase associated protein 1): enables, IDA (has input CTNNB1) PMID:12820959
- SMAD7 (SMAD family member 7): enables, IPI with CTNNB1 PMID:18593713
- SOX17 (SRY-box transcription factor 17): enables, IPI with CTNNB1 PMID:17875931; IEA
- SOX30 (SRY-box transcription factor 30): enables, IPI with CTNNB1 PMID:29739711
- TBL1XR1 (TBL1X/Y related 1): enables, IPI with CTNNB1 PMID:18193033
- TCF7 (transcription factor 7): enables, IDA PMID:9488439
- TCF7L2 (transcription factor 7 like 2): enables, IPI with CTNNB1 PMID:11237626; EXP (has input CTNNB1) PMID:11713476; IPI with UniProtKB:Q02248 PMID:12408825; IPI with CTNNB1 PMID:19443654; 2 more
- TREM2 (triggering receptor expressed on myeloid cells 2): enables, IPI with CTNNB1 PMID:30683932
- TRPC4 (transient receptor potential cation channel subfamily C member 4): enables, IPI with CTNNB1 PMID:19996314
- VCL (vinculin): enables, IBA; ISS PMID:20086044

Genes annotated directly: enables, IEA (16):
- MED12 (mediator complex subunit 12)
- DVL1 (dishevelled segment polarity protein 1)
- SOX9 (SRY-box transcription factor 9)
- SMAD3 (SMAD family member 3)
- KLF4 (KLF transcription factor 4)
- FOXO6 (forkhead box O6)
- PROP1 (PROP paired-like homeobox 1)
- SUFU (SUFU negative regulator of hedgehog signaling)
- LZIC (leucine zipper and CTNNBIP1 domain containing)
- NUMB (NUMB endocytic adaptor protein)
- ADNP (activity dependent neuroprotector homeobox)
- RORA (RAR related orphan receptor A)
- MED12L (mediator complex subunit 12L)
- KDM6B (lysine demethylase 6B)
- SPECC1L (sperm antigen with calponin homology and coiled-coil domains 1 like)
- TAX1BP3 (Tax1 binding protein 3)

Genes annotated directly: enables, IBA (20):
- CDH12 (cadherin 12)
- CDH13 (cadherin 13)
- CDH20 (cadherin 20)
- CDH19 (cadherin 19)
- CDH8 (cadherin 8)
- CDH6 (cadherin 6)
- CDH9 (cadherin 9)
- CDH3 (cadherin 3)
- CDH15 (cadherin 15)
- CDH17 (cadherin 17)
- CDH7 (cadherin 7)
- CDH22 (cadherin 22)
- CDH10 (cadherin 10)
- DCHS1 (dachsous cadherin-related 1)
- CDH4 (cadherin 4)
- CDH11 (cadherin 11)
- CDHR3 (cadherin related family member 3)
- CDH23 (cadherin related 23)
- CDH18 (cadherin 18)
- CTNNA2 (catenin alpha 2)

Shown not to apply (1):
- GSKIP (GSK3B interacting protein): enables, IDA PMID:27484798

Complexes and other annotated entities (8):
- Beta-catenin destruction core complex, APC-AXIN1-GSK3A variant: enables, NAS PMID:9601641
- Beta-catenin destruction core complex, APC2-AXIN1-GSK3B variant: enables, NAS PMID:9601641
- Beta-catenin destruction core complex, APC-AXIN1-GSK3B variant: enables, NAS PMID:9601641
- Beta-catenin destruction core complex, APC2-AXIN1-GSK3A variant: enables, NAS PMID:9601641
- Beta-catenin destruction core complex, APC2-AXIN2-GSK3B variant: enables, NAS PMID:9601641
- Beta-catenin destruction core complex, APC2-AXIN2-GSK3A variant: enables, NAS PMID:9601641
- Beta-catenin destruction core complex, APC-AXIN2-GSK3A variant: enables, NAS PMID:9601641
- Beta-catenin destruction core complex, APC-AXIN2-GSK3B variant: enables, NAS PMID:9601641
